# nutrient utilization: normal (bovine serum albumin)

Organism: Candida albicans SC5314
Source: Candida Genome Database phenotype annotations

Genes whose perturbation gives this phenotype (1):
- CAC2 (Cac2p): null, homozygous diploid, classical genetics, YCB-BSA (0.5%) at 30 deg, WT use of BSA as a nitrogen source in both solid and liquid BSA media PMID:34289370

Parent terms: is a nutrient utilization: normal
